decreased circulating erythropoietin level
Mus musculus, Mouse Genome Informatics, Mammalian Phenotype annotations of single-gene genotypes

reduced blood concentration of a sialic acid-containing glycoprotein hormone that enhances erythropoiesis and participates in wound healing; it is formed in the kidney and liver and can be detected in plasma and urine

Identifier: MP:0011286
Synonyms: decreased erythropoetin circulating level; decreased erythropoietic hormone circulating level; decreased haematopoietin circulating level; decreased haemopoietin circulating level; decreased hematopoietin circulating level; decreased hemopoietin circulating level
Parent terms: is a abnormal circulating erythropoietin level; is a decreased erythropoietin level; is a decreased circulating hormone level

Genes whose perturbation gives this phenotype (2):
- Lrfn2 (leucine rich repeat and fibronectin type III domain containing 2): Lrfn2<tm1.1Jaru>/Lrfn2<tm1.1Jaru> PMID:33481887
- Pbx4 (pre B cell leukemia homeobox 4): Pbx4<em2Hncs>/Pbx4<em2Hncs> PMID:38230761
